Organism: Rattus norvegicus
Source: miEAA, GO Annotations indirect mature

microRNAs (1):
- rno-miR-290

microRNA set: regulation of nucleus organization (GO:1903353)
